Organism: Caenorhabditis elegans
Source: WormBase phenotype annotations

Genes whose perturbation gives this phenotype (8):
- acs-1 (Medium-chain acyl-CoA ligase ACSF2, mitochondrial): (RNAi) WBPaper00042257
- atln-1 (GB1/RHD3-type G domain-containing protein): (RNAi) WBPaper00042415
- sptl-1 (Serine palmitoyltransferase 1): (RNAi) WBPaper00042257
- dhs-3 (Protein dhs-3): (allele) WBPaper00054299
- cyp-29A2 (Cytochrome P450): (RNAi) WBPaper00042257
- lpin-1 (LNS2/PITP domain-containing protein): (RNAi) WBPaper00042257
- fitm-2 (Acyl-coenzyme A diphosphatase FITM2): (allele) WBPaper00048723
- fat-6 (Delta(9)-fatty-acid desaturase fat-6): (RNAi) WBPaper00042257

Phenotype: fat associated body size decreased
Animals exhibit a decrease in the size of fat containing organelles compared to control. In C. elegans this can be assayed by BODIPY 493/503 staining.
Identifier: WBPhenotype:0002279
Parent terms: is a fat associated bodies variant
